# translation activator activity

Organism: Homo sapiens
Source: Harmonizome dataset GO Molecular Function Annotations 2015
Set type: molecular function

Any of a group of soluble proteins functioning in the activation of ribosome-mediated translation of mRNA into a polypeptide. (Gene Ontology, GO_0008494)

Genes (7):
DAZ1 DAZL PABPC1 PAIP1 LARP1 RPS27L BOLL

Link: http://amigo.geneontology.org/amigo/term/GO:0008494
